Organism: Arabidopsis thaliana
Source: Gene Ontology annotations
Aspect: biological process
Evidence codes: IBA biological aspect of ancestor; IDA direct assay; IMP mutant phenotype

Genes annotated directly (4):
- AT1G62910 (Pentatricopeptide repeat (PPR) superfamily protein): acts upstream of or within, IMP PMID:24506331; IDA PMID:28229269
- AT2G28050 (Pentatricopeptide repeat (PPR) superfamily protein): acts upstream of or within, IMP PMID:25181358 | involved in, IBA
- AT4G15640 (adenylyl cyclase): involved in, IDA PMID:38016866
- AT4G28010 (Tetratricopeptide repeat (TPR)-like superfamily protein): acts upstream of or within, IMP PMID:23398165

GO term: mitochondrial mRNA 5'-end processing
Any process involved in forming the mature 5' end of an mRNA molecule that derives from the mitochondrial genome.
Identifier: GO:0090617
Parent terms: is a mitochondrial mRNA processing
